Organism: Candida albicans SC5314
Source: Gene Ontology annotations
Aspect: biological process
Evidence codes: IEA electronic annotation

Genes annotated directly (2):
- URA3 (orotidine-5'-phosphate decarboxylase): acts upstream of or within, IEA
- URA1 (dihydroorotate dehydrogenase): acts upstream of or within, IEA

GO term: 'de novo' UMP biosynthetic process
The chemical reactions and pathways resulting in the formation of UMP, uridine monophosphate, starting with the synthesis of (S)-dihydroorotate from bicarbonate; UMP biosynthesis may either occur via reduction by quinone, NAD+ or oxygen.
Identifier: GO:0044205
Synonyms: 'de novo' UMP biosynthesis
Parent terms: is a UMP biosynthetic process
